# ZNF408 (zinc finger protein 408)

Organism: Homo sapiens
Source: ChEA3 tissue library, osteoblast
Content: genes co-expressed with the factor in samples of this tissue

Co-expressed genes (300):
FXR2 DPH2 EPS15L1 SCYL1 VPS4A KLC2 SLC52A2 MIER2 DNAJC11 IGHMBP2 GSK3A PHF23 PPP1R18 VPS37B KLF16 RIC8A BAK1 NHLRC1 ATG4D AAR2 DNAJC5 SPATA2L SMG5 B4GALT3 ARF1
NKIRAS2 PANK4 ASCC2 POLR3A YKT6 DPP3 PPP2R1A AP1B1 DUS2 NOP2 MFSD2A ISG20L2 ZNF574 ZNF653 STIP1 MYBBP1A VCP FARSA SLC27A4 NOL6 TRPC4AP YIF1A GMEB2 ABCF2 MAP7D1
ACTR1A CCDC22 RRP12 GNA12 VPS37C HBEGF DBNL GNA11 TOR1A ACO2 GRB2 NUDCD3 ARPC4 MUL1 CHMP1A BRPF1 RAB35 PTDSS1 LRRC59 FASTKD4 SNX11 ALAS1 KCTD5 SLC45A3 STRN4
CLPTM1L LARS2 BOP1 KLHL25 RAB5C IER3 NOC2L LYPLA2 PHC2 POLRMT NCLN ATAD3A BAP1 FAM53A BAG3 DHX37 HARS1 VARS1 PREB CTU2 TPD52L2 EDC3 ATP5MF-PTCD1 KATNB1 MPV17L2
INTS5 TRIM27 ZC3HC1 HGH1 SLC35A2 OGDH CCNJL PTPA CD2BP2 YRDC TMEM177 RP11-343C2.11 NPLOC4 HM13 NAIF1 USP5 POMGNT1 EIF3B CSRNP1 ZNF777 ARMC6 PTPN1 SPOUT1 IKBKE RNF40
POLDIP2 BRF2 CAPN1 SLC25A38 CSK SLC35C1 EARS2 FMNL3 ARFGAP2 ABHD6 CERS5 RPAP1 PES1 IKBKG MLF2 SLC35A4 ALG1 ARMC7 ELOVL1 PUF60 DAPK3 RPL23AP53 RPTOR GRWD1 OGFOD1
MDH2 C2CD2L TTLL12 ZDHHC18 ERCC2 BCAR1 DAP SPINDOC UNC45A TBL2 CCDC86 PDCD11 PMM2 CCT3 ATG13 DNAJA3 SGTA ILK NRBP1 BAHD1 ESRRA SURF4 HGS DOLPP1 ZSWIM3
ELAC2 COX10 TEAD3 CHST10 TOB2P1 GNAI2 TRIM11 PPP6R1 DNM2 SLC35B2 UBE2Z EEFSEC RELA TBL3 PMPCA ATP6V0D1 U2AF2 TSPAN17 DOLK CLPTM1 PSMD3 ARHGDIA IMP4 SRP68 RNF113A
CHTF8 CCM2 GORASP2 G6PC3 PELO MAPKAPK2 SF3B4 JMJD6 ZBTB9 SCAMP2 SMG8 HPDL USB1 WDR77 SHB IPO4 PSME3 TOMM40L POLR3D EAF1 C1orf74 GMPPB RAVER1 RRAGA GALR2
VASP SLC5A6 DDX28 TMX2 SLC4A2 DDX56 ATXN7L3 RBM4 ZNF48 EFNA4 C3orf52 SLC38A12 ANXA6 WDCP TCF25 RHOG BFAR PIP5K1A CDPF1 BYSL SCAMP3 TMEM214 NRL ZNF416 TTLL4
SZRD1 DDX54 GPR84 SLC39A7 MIEF1 UBA1 PSMD11 EIF2B4 PYCR3 TWF2 POLR3H MON1A CDR2L NOC4L ATP13A2 PPP5C GTF3C2 RAB1B PNP COPG1 RASA3 FASTKD5 PACC1 GOSR2 ARHGEF18
CLUH UBIAD1 TBC1D10A CHMP7 SNX17 EFTUD2 RHBDF2 C17orf100 PARS2 CPTP ALG3 NDUFS2 STK25 RCL1 PPP1R10 NUAK2 RTEL1 PSMD2 SENP3 CSRP1 CIAPIN1 RBM10 UBAP2 PSMC4 HPS6
